GO0021537 telencephalon development
Mus musculus, miEAA, miRWalk GO mature

microRNAs (13):
- mmu-miR-106b-5p
- mmu-miR-124-3p
- mmu-miR-17-5p
- mmu-miR-181a-5p
- mmu-miR-20a-5p
- mmu-miR-219a-5p
- mmu-miR-23b-3p
- mmu-miR-301b-3p
- mmu-miR-340-5p
- mmu-miR-425-5p
- mmu-miR-541-5p
- mmu-miR-7b-5p
- mmu-miR-9-5p
